Organism: Homo sapiens
Source: miEAA, NPInter mature

microRNAs (3):
hsa-miR-15b-5p, hsa-miR-29a-5p, hsa-miR-29b-2-5p

microRNA set: UVSSA
